# Joubert Syndrome 28

Organism: Homo sapiens
Source: Alliance of Genome Resources disease annotations
Evidence codes: IAGP association of genotype and phenotype

A Joubert syndrome that has material basis in homozygous or compound heterozygous mutation in the MKS1 gene on chromosome 17q23.

Associated genes (1):
- MKS1 (MKS transition zone complex subunit 1): implicated, IAGP

Identifier: DOID:0110997
Synonyms: JBTS28
Parent terms: is a Joubert syndrome; is a intellectual disability
